Organism: Mus musculus
Source: MSigDB 2026.2.Mm, GO biological process

Members (206):
4921509C19Rik, 4933438K21Rik, Akt1, Alb, Aldoa, Ambra1, Angptl4, Asns, Atf2, Atf3, Atf4, Atg14, Atg4b, Atg5, Atg7, Atxn3, Axin1, Bcl2, Becn1, Becn2, Bhlha15, Bmpr2, Cadps2, Cartpt, Castor1,
Cdkn1a, Chka, Clec16a, Comt, Cpeb4, Ctsl, Cul3, Depdc5, Dnajc15, Dsc2, Ehmt2, Eif2ak2, Eif2ak3, Eif2ak4, Eif2s1, Elapor1, Fads1, Fas, Fbxo22, Fcor, Flcn, Fnip1, Fos, Foxa3, Foxo1,
Foxo3, Gabarap, Gabarapl1, Gabarapl2, Gas2l1, Gas6, Gba1, Gcgr, Gck, Gcn1, Glul, Gpr155, Higd1a, Hmox2, Hnrnpa1, Hnrnpl, Hrk, Hspa5, Ifi207, Impact, Inhbb, Itfg2, Jmy, Jun, Kat5,
Kics2, Klf10, Klhl22, Kptn, Krt20, Lamp2, Lars1, Lrrk2, Map1lc3a, Map1lc3b, Map3k5, Mapk1, Mapk3, Mapk8, Mat2a, Mcu, Mfsd2a, Micu1, Mios, Mtmr3, Mtor, Mup1, Mybbp1a, Myh13, Myod1,
Nfe2l2, Nprl2, Nprl3, Nuak2, Nupr2, Pak1, Pak2, Pak3, Pak4, Pak5, Pak6, Pck1, Pcsk9, Pdk4, Pick1, Pik3c2a, Pik3c2b, Pik3c3, Pik3r4, Pim1, Plin2, Plin3, Pmaip1, Ppara, Ppm1d,
Prkaa1, Prkaa2, Prkag1, Prkag2, Prkag3, Prkch, Prkd1, Prmt1, Psenen, Rbx1, Ripor1, Rnase4, Rnf152, Rnf167, Rps25, Rptor, Rraga, Rragb, Rragc, Rragd, Rrp8, Samtor, Sar1a, Sar1b, Seh1l,
Sesn1, Sesn2, Sesn3, Sfrp1, Sh3glb1, Sirt1, Slc2a1, Slc34a1, Slc38a2, Slc38a3, Slc39a4, Slc39a5, Slc7a5, Slco2b1, Smdt1, Srebf1, Srebf2, Stambpl1, Stk11, Stk24, Stk26, Suv39h1, Szt2, Tbc1d7, Tbl2,
Tcf7l2, Tfeb, Tnfrsf11a, Tnrc6a, Trim32, Trp53, Tsc1, Tsc2, Ttc5, Tulp3, Ucp2, Ulk1, Upp1, Usp4, Vps41, Wdr24, Wdr45, Wdr45b, Wdr59, Wipi1, Wipi2, Wnt2b, Wnt4, Wnt9b, Wrn,
Xbp1, Yme1l1, Ywhag, Ywhaz, Zc3h12a, Zfyve1

Gene list: GOBP_CELLULAR_RESPONSE_TO_STARVATION
cellular response to starvation
Exact source: GO:0009267
